# calcium channel regulator activity

Organism: Homo sapiens
Source: Gene Ontology annotations
Aspect: molecular function
Evidence codes: IBA biological aspect of ancestor; IDA direct assay; IEA electronic annotation; IGI genetic interaction; IMP mutant phenotype; ISS sequence or structural similarity; TAS traceable author statement

Modulates the activity of a calcium channel.

Genes annotated directly (33):
- CABP2 (calcium binding protein 2): enables, ISS; IBA
- CACNG4 (calcium voltage-gated channel auxiliary subunit gamma 4): enables, IDA PMID:21127204
- CACNG8 (calcium voltage-gated channel auxiliary subunit gamma 8): enables, ISS
- SGK1 (serum/glucocorticoid regulated kinase 1): enables, TAS PMID:20530112
- CACNB4 (calcium voltage-gated channel auxiliary subunit beta 4): enables, IDA PMID:11880487; IEA
- CACNG7 (calcium voltage-gated channel auxiliary subunit gamma 7): enables, IDA PMID:21127204
- SGK3 (serum/glucocorticoid regulated kinase family member 3): enables, TAS PMID:16460280
- YWHAE (tyrosine 3-monooxygenase/tryptophan 5-monooxygenase activation protein epsilon): enables, IDA (has input ATP2B1; has input ATP2B3) PMID:18029012
- STIMATE (STIM activating enhancer): enables, IDA PMID:26322679; IDA PMID:26644574; IBA
- NPY (neuropeptide Y): enables, TAS PMID:8132547
- PDE4B (phosphodiesterase 4B): enables, ISS (part of regulation of calcium ion transmembrane transport via high voltage-gated calcium channel; has input CACNA1C)
- RASA3 (RAS p21 protein activator 3): enables, IDA (part of platelet activation) PMID:10828023
- CALM3 (calmodulin 3): enables, IDA (has input RYR2) PMID:20226167; IEA
- NRXN2 (neurexin 2): enables, ISS
- NRXN1 (neurexin 1): enables, ISS
- PDE4D (phosphodiesterase 4D): enables, ISS (part of regulation of calcium ion transmembrane transport via high voltage-gated calcium channel; has input CACNA1C); ISS (has input RYR2; occurs in heart; part of regulation of cell communication by electrical coupling involved in cardiac conduction; part of regulation of cardiac muscle cell contraction; part of positive regulation of heart rate) PMID:16213210
- ATP2A2 (ATPase sarcoplasmic/endoplasmic reticulum Ca2+ transporting 2): enables, IMP (occurs in platelet; part of intracellular calcium ion homeostasis; has input TRPC1) PMID:18068335; IEA
- CACNB1 (calcium voltage-gated channel auxiliary subunit beta 1): enables, IGI with CACNA1A, CACNA2D1 (part of regulation of calcium ion transmembrane transport via high voltage-gated calcium channel; occurs in voltage-gated calcium channel complex) PMID:21883149; IEA
- FKBP1B (FKBP prolyl isomerase 1B): enables, IMP (has input RYR2; part of regulation of cardiac muscle contraction by regulation of the release of sequestered calcium ion) PMID:7592869
- CACNB3 (calcium voltage-gated channel auxiliary subunit beta 3): enables, ISS; ISS (part of calcium ion transmembrane transport via high voltage-gated calcium channel) PMID:25527503
- FKBP1A (FKBP prolyl isomerase 1A): enables, IDA (has input RYR1; part of regulation of skeletal muscle contraction by regulation of release of sequestered calcium ion) PMID:7592869
- CAV3 (caveolin 3): enables, IDA (has input CACNA1H) PMID:21084288
- NOS1 (nitric oxide synthase 1): enables, TAS (has input ATP2A2; part of regulation of cardiac muscle contraction by calcium ion signaling) PMID:18337493; TAS (has input RYR2; positively regulates regulation of cardiac muscle contraction by calcium ion signaling) PMID:18337493
- CACNG1 (calcium voltage-gated channel auxiliary subunit gamma 1): enables, ISS; IBA
- PRKG1 (protein kinase cGMP-dependent 1): enables, IDA PMID:21402151
- STIM2 (stromal interaction molecule 2): enables, IMP PMID:18160041; IEA; IBA
- CALM2 (calmodulin 2): enables, IDA (has input RYR2) PMID:20226167; IEA
- CACNG6 (calcium voltage-gated channel auxiliary subunit gamma 6): enables, IDA PMID:21127204; IBA
- NPY2R (neuropeptide Y receptor Y2): enables, TAS PMID:8132547
- CALM1 (calmodulin 1): enables, IDA (has input RYR2) PMID:20226167; IEA
- STIM1 (stromal interaction molecule 1): enables, IDA PMID:25326555; IDA PMID:26322679; IGI with ORAI1 PMID:31009446; IEA; 1 more
- ATP2A3 (ATPase sarcoplasmic/endoplasmic reticulum Ca2+ transporting 3): enables, IMP (occurs in platelet; part of intracellular calcium ion homeostasis; has input TRPC1) PMID:18068335; IEA
- SRI (sorcin): enables, TAS PMID:9668070

Genes annotated directly: enables, IBA (10):
REM2, STAC, STAC2, REM1, RRAD, CABP4, STAC3, CABP5, CABP1, GEM

Genes annotated directly: enables, IEA (6):
- PRKCB (protein kinase C beta)
- GRM3 (glutamate metabotropic receptor 3)
- GRM7 (glutamate metabotropic receptor 7)
- HPCAL4 (hippocalcin like 4)
- GRM2 (glutamate metabotropic receptor 2)
- TSPAN13 (tetraspanin 13)

Complexes and other annotated entities (1):
- Cardiac phospholamban complex: enables, IDA PMID:26673394

Further genes annotated to more specific terms (10):
- AMBP (alpha-1-microglobulin/bikunin precursor)
- GSTM2 (glutathione S-transferase mu 2)
- ITPR1 (inositol 1,4,5-trisphosphate receptor type 1)
- MCUB (mitochondrial calcium uniporter dominant negative subunit beta)
- MICU1 (mitochondrial calcium uptake 1)
- PACSIN3 (protein kinase C and casein kinase substrate in neurons 3)
- PHPT1 (phosphohistidine phosphatase 1)
- SLC30A1 (solute carrier family 30 member 1)
- STX1A (syntaxin 1A)
- TNNI3 (troponin I3, cardiac type)

Identifier: GO:0005246
Parent terms: is a ion channel regulator activity
Child terms with annotated genes: calcium channel inhibitor activity (14)
